microRNA set: Cardiomegaly
Species: Homo sapiens
Database: miEAA, miRWalk Diseases mature

microRNAs (3):
hsa-miR-1-3p, hsa-miR-126-3p, hsa-miR-199b-5p
